Organism: Homo sapiens
Source: Probes & Drugs

Targets (7):
- GAA (alpha glucosidase): biochemical pActivity 5.15
- KMT2A (lysine methyltransferase 2A): biochemical pActivity 4.65
- MAPK1 (mitogen-activated protein kinase 1): biochemical pActivity 4.8
- RAB9A (RAB9A, member RAS oncogene family): biochemical pActivity 5.2
- MEN1 (menin 1): biochemical pActivity 4.65
- ALDH1A1 (aldehyde dehydrogenase 1 family member A1): biochemical pActivity 4.4
- MAPT (microtubule associated protein tau): biochemical pActivity 4.62

Compound: NSC81915
